Organism: Bos taurus
Source: Gene Ontology annotations
Aspect: molecular function
Evidence codes: IEA electronic annotation

Genes annotated directly: enables, IEA (6):
- ACTB (actin beta)
- ATP2B4 (ATPase plasma membrane Ca2+ transporting 4)
- CD74 (CD74 molecule)
- SCN5A (sodium voltage-gated channel alpha subunit 5)
- SLC6A4 (solute carrier family 6 member 4)
- SNTA1 (syntrophin alpha 1)

GO term: nitric-oxide synthase binding
Binding to nitric-oxide synthase.
Identifier: GO:0050998
Synonyms: NOS binding
Parent terms: is a enzyme binding
